SIRT7 Signaling in Aging
Homo sapiens, Enrichr library Elsevier Pathway Collection

Set type: genes taking part in a curated pathway
Resource: http://www.transgene.ru/disease-pathways/

Genes (17):
- CDK1 (cyclin dependent kinase 1)
- CDK9 (cyclin dependent kinase 9)
- COPS2 (COP9 signalosome subunit 2)
- ELK4 (ETS transcription factor ELK4)
- FOXO1 (forkhead box O1)
- H2AC20 (H2A clustered histone 20)
- H2BC21 (H2B clustered histone 21)
- LARP7 (La ribonucleoprotein 7, transcriptional regulator)
- MAGED1 (MAGE family member D1)
- MYBBP1A (MYB binding protein 1a)
- POLR1E (RNA polymerase I subunit E)
- PPARGC1A (PPARG coactivator 1 alpha)
- SIRT7 (sirtuin 7)
- SMARCA5 (SNF2 related chromatin remodeling ATPase 5)
- TP53 (tumor protein p53)
- UBTF (upstream binding transcription factor)
- XRCC6 (X-ray repair cross complementing 6)
